# transcription preinitiation complex assembly

Organism: Candida parapsilosis CDC317
Source: Gene Ontology annotations
Aspect: biological process
Evidence codes: IEA electronic annotation

The formation of a large multiprotein-DNA complex that self-assembles on gene promoter through the sequential recruitment of the general initiation factors that compose the preinitiation complex (PIC). The PIC engages the RNA polymerase on its DNA template strand and sparks polymerization of the first few RNA nucleotides.

Genes annotated directly (2):
- SUA71 (transcription factor TFIIB): acts upstream of or within, IEA
- BRF1 (transcription factor TFIIIB subunit): acts upstream of or within, IEA

Further genes annotated to more specific terms (1):
CPAR2_212200

Identifier: GO:0070897
Synonyms: DNA-dependent transcriptional preinitiation complex assembly; DNA-templated transcriptional preinitiation complex assembly
Parent terms: is a protein-DNA complex assembly; part of DNA-templated transcription initiation
Child terms with annotated genes: RNA polymerase I preinitiation complex assembly (1); RNA polymerase II preinitiation complex assembly (1)
